GO term: (S)-2-(5-amino-1-(5-phospho-D-ribosyl)imidazole-4-carboxamido) succinate lyase (fumarate-forming) activity
Species: Mus musculus
Database: Gene Ontology annotations
Description: Catalysis of the reaction: (S)-2-(5-amino-1-(5-phospho-D-ribosyl)imidazole-4-carboxamido)succinate = fumarate + 5-amino-1-(5-phospho-D-ribosyl)imidazole-4-carboxamide.
Identifier: GO:0070626
Parent terms: is a amidine-lyase activity
Aspect: molecular function
Evidence codes: IBA biological aspect of ancestor; IEA electronic annotation; IMP mutant phenotype; ISO sequence orthology

Genes annotated directly (1):
- Adsl (adenylosuccinate lyase): enables, IMP (part of 'de novo' AMP biosynthetic process) PMID:6480832; IMP (part of GMP biosynthetic process) PMID:6480832; IMP (part of 'de novo' IMP biosynthetic process) PMID:6480832; IMP (part of 'de novo' XMP biosynthetic process) PMID:6480832; 3 more
